eye mesenchyme
Mus musculus, Alliance of Genome Resources curated wild-type expression

Identifier: EMAPA:16673
Parent terms: is a sensory organ mesenchyme; part of eye
Child terms with annotated genes: optic eminence mesenchyme (2); perioptic mesenchyme (95); eyelid mesenchyme (41)
Aspect: anatomical structure

Genes expressed here (63):
- Aldh1a2 (aldehyde dehydrogenase family 1, subfamily A2): (TS22, RNA in situ) PMID:11744377; (TS24, RNA in situ) PMID:11744377; 1 more
- Alx1 (ALX homeobox 1): (TS15, RNA in situ) PMID:41850652
- Amelx (amelogenin, X-linked): (TS21, immunohistochemistry) PMID:19097165
- Arhgef25 (Rho guanine nucleotide exchange factor 25): (TS14, immunohistochemistry) PMID:21663592
- Axin2 (axin 2): (TS21, RNA in situ) PMID:18367164
- Bmp3 (bone morphogenetic protein 3): (TS19, RNA in situ) PMID:9056639
- C1qtnf5 (C1q and tumor necrosis factor related protein 5): (TS22, RNA in situ) PMID:17122142; (TS22, immunohistochemistry) PMID:17122142
- Casq2 (calsequestrin 2): (TS17, RNA in situ) PMID:31638440
- Crabp1 (cellular retinoic acid binding protein I): (TS16, immunohistochemistry) PMID:8393814
- Dach1 (dachshund family transcription factor 1): (TS17, immunohistochemistry) PMID:16024294; (TS15, RNA in situ) PMID:11804780; 1 more
- Dach2 (dachshund family transcription factor 2): (TS17, RNA in situ) PMID:11287190; (TS15, RNA in situ) PMID:11287190; 1 more
- Dkk2 (dickkopf WNT signaling pathway inhibitor 2): (TS20, RNA in situ) PMID:15527894; (TS23, RNA in situ) PMID:15527894
- Etv1 (ets variant 1): (TS15, RNA in situ) PMID:9285689
- Eya1 (EYA transcriptional coactivator and phosphatase 1): (TS17, immunohistochemistry) PMID:16024294; (TS15, immunohistochemistry) PMID:16024294
- Eya2 (EYA transcriptional coactivator and phosphatase 2): (TS22, knock-in reporter) PMID:33715274; (TS20, knock-in reporter) PMID:33715274
- Fat1 (FAT atypical cadherin 1): (TS17, RNA in situ) PMID:30862798
- Fat4 (FAT atypical cadherin 4): (TS17, RNA in situ) PMID:30862798
- Fgf10 (fibroblast growth factor 10): (TS26, RNA in situ) PMID:38921483; (TS23, RNA in situ) PMID:38921483
- Fgf7 (fibroblast growth factor 7): (TS23, RNA in situ) PMID:38921483
- Fgfr2 (fibroblast growth factor receptor 2): (TS23, RNA in situ) PMID:38921483
- Fn1 (fibronectin 1): (TS17, immunohistochemistry) PMID:8937746
- Foxc1 (forkhead box C1): (TS23, immunohistochemistry) PMID:18367164; (TS17, immunohistochemistry) PMID:32034090
- Foxc2 (forkhead box C2): (TS15, RNA in situ) PMID:33667029; (TS23, immunohistochemistry) PMID:18367164; 2 more
- Gas1 (growth arrest specific 1): (TS17, RNA in situ) PMID:11456441; (TS20, RNA in situ) PMID:11456441; 2 more
- Gli1 (GLI-Kruppel family member GLI1): (TS17, RNA in situ) PMID:31638440; (TS20, RNA in situ) PMID:31638440
- Gli3 (GLI-Kruppel family member GLI3): (TS15, immunohistochemistry) PMID:19505455
- Gtf2ird1 (general transcription factor II I repeat domain-containing 1): (TS17, knock-in reporter) PMID:17239664
- Hmga2 (high mobility group AT-hook 2): (TS26, RNA in situ) PMID:16765103; (TS21, RNA in situ) PMID:16765103
- Hspg2 (perlecan (heparan sulfate proteoglycan 2)): (TS21, immunohistochemistry) PMID:9337134
- Klf6 (Kruppel-like transcription factor 6): (TS20, immunohistochemistry) PMID:15557439; (TS20, RNA in situ) PMID:15557439
- Lama1 (laminin, alpha 1): (TS17, RNA in situ) PMID:1725162
- Lamb1 (laminin B1): (TS17, RNA in situ) PMID:1725162
- Lef1 (lymphoid enhancer binding factor 1): (TS20, RNA in situ) PMID:31638440
- Lmna (lamin A): (TS20, immunohistochemistry) PMID:2680424
- Mdk (midkine): (TS17, RNA in situ) PMID:30825522; (TS22, immunohistochemistry) PMID:7867507
- Meox2 (mesenchyme homeobox 2): (TS17, immunohistochemistry) PMID:9118475
- Mitf (melanogenesis associated transcription factor): (TS24, RNA in situ) PMID:9510032
- Msc (musculin): (TS19, RNA in situ) PMID:19198652
- Mta1 (metastasis associated 1): (TS17, RNA in situ) PMID:30786278
- Nid1 (nidogen 1): (TS15, RNA in situ) PMID:1725162; (TS23, RNA in situ) PMID:1725162; 2 more
- Notch1 (notch 1): (TS17, RNA in situ) PMID:8645602
- Osr2 (odd-skipped related 2): (TS22, RNA in situ) PMID:11520675
- Pitx2 (paired-like homeodomain transcription factor 2): (TS15, RNA in situ) PMID:18675797; (TS17, RNA in situ) PMID:9026314; 1 more
- Prickle1 (prickle planar cell polarity protein 1): (TS21, RNA in situ) PMID:23420014
- Ptch1 (patched 1): (TS17, RNA in situ) PMID:31638440
- Ptn (pleiotrophin): (TS22, immunohistochemistry) PMID:7867507
- Rac1 (Rac family small GTPase 1): (TS17, immunohistochemistry) PMID:22021442
- Rara (retinoic acid receptor, alpha): (TS20, RNA in situ) PMID:9240560
- Rarb (retinoic acid receptor, beta): (TS20, RNA in situ) PMID:9240560
- Rarg (retinoic acid receptor, gamma): (TS20, RNA in situ) PMID:9240560
- Sdc1 (syndecan 1): (TS15, immunohistochemistry) PMID:2015796
- Snai2 (snail family zinc finger 2): (TS16, knock-in reporter) PMID:9659933
- Sox9 (SRY (sex determining region Y)-box 9): (TS17, immunohistochemistry) PMID:27616714
- Spry2 (sprouty RTK signaling antagonist 2): (TS20, RNA in situ) PMID:24055172
- Spry4 (sprouty RTK signaling antagonist 4): (TS20, RNA in situ) PMID:24055172; (TS21, knock-in reporter) PMID:29964027
- Stat3 (signal transducer and activator of transcription 3): (TS17, immunohistochemistry) PMID:15366002
- Stra6 (stimulated by retinoic acid gene 6): (TS17, RNA in situ) PMID:9203140
- Tfap2b (transcription factor AP-2 beta): (TS20, RNA in situ) PMID:31638440; (TS17, RNA in situ) PMID:31638440
- Tgfb2 (transforming growth factor, beta 2): (TS17, RNA in situ) PMID:1373953
- Tgfbi (transforming growth factor, beta induced): (TS19, RNA in situ) PMID:10913330
- Tsc22d1 (TSC22 domain family, member 1): (TS22, RNA in situ) PMID:16759280
- Yap1 (yes-associated protein 1): (TS17, immunohistochemistry) PMID:24462371; (TS17, immunohistochemistry) PMID:27616714
- Zeb2 (zinc finger E-box binding homeobox 2): (TS22, RNA in situ) PMID:16957952

Further genes annotated to more specific terms (86):
- Acvr2a (activin receptor IIA)
- Adamts19 (ADAM metallopeptidase with thrombospondin type 1 motif 19)
- Adra2a (adrenergic receptor, alpha 2a)
- Bmp2 (bone morphogenetic protein 2)
- Bmp4 (bone morphogenetic protein 4)
- Bmpr1b (bone morphogenetic protein receptor, type 1B)
- Brme1 (break repair meiotic recombinase recruitment factor 1)
- Calb1 (calbindin 1)
- Cdh11 (cadherin 11)
- Chd2 (chromodomain helicase DNA binding protein 2)
- Col11a1 (collagen, type XI, alpha 1)
- Col1a1 (collagen, type I, alpha 1)
- Col1a2 (collagen, type I, alpha 2)
- Col2a1 (collagen, type II, alpha 1)
- Crebbp (CREB binding protein)
- Crym (crystallin, mu)
- Cxcl12 (C-X-C motif chemokine ligand 12)
- Cxcl14 (C-X-C motif chemokine ligand 14)
- Dkk1 (dickkopf WNT signaling pathway inhibitor 1)
- Egr1 (early growth response 1)
- Emilin1 (elastin microfibril interfacer 1)
- Enpp2 (ectonucleotide pyrophosphatase/phosphodiesterase 2)
- Ep300 (E1A binding protein p300)
- Epha7 (Eph receptor A7)
- Epyc (epiphycan)
- Fgfr1 (fibroblast growth factor receptor 1)
- Foxf2 (forkhead box F2)
- Foxl2 (forkhead box L2)
- Frem1 (Fras1 related extracellular matrix protein 1)
- Fscn1 (fascin actin-bundling protein 1)
- Fst (follistatin)
- Fus (fused in sarcoma)
- Gata3 (GATA binding protein 3)
- Gja1 (gap junction protein, alpha 1)
- Gli2 (GLI-Kruppel family member GLI2)
- Glis1 (GLIS family zinc finger 1)
- Hhip (Hedgehog-interacting protein)
- Hic1 (hypermethylated in cancer 1)
- Hs6st2 (heparan sulfate 6-O-sulfotransferase 2)
- Igf2 (insulin-like growth factor 2)
- Inhba (inhibin beta-A)
- Irx5 (Iroquois homeobox 5)
- Jun (Jun proto-oncogene, AP-1 transcription factor subunit)
- Lgr4 (leucine-rich repeat-containing G protein-coupled receptor 4)
- Lmo4 (LIM domain only 4)
- Lrrtm1 (leucine rich repeat transmembrane neuronal 1)
- Lum (lumican)
- Mapk1 (mitogen-activated protein kinase 1)
- Mapk3 (mitogen-activated protein kinase 3)
- Mcc (mutated in colorectal cancers)
- Mylpf (myosin light chain, phosphorylatable, fast skeletal muscle)
- Myod1 (myogenic differentiation 1)
- Myog (myogenin)
- Nell2 (NEL-like 2)
- Npnt (nephronectin)
- Nr2f1 (nuclear receptor subfamily 2, group F, member 1)
- Nr2f2 (nuclear receptor subfamily 2, group F, member 2)
- Nr3c1 (nuclear receptor subfamily 3, group C, member 1)
- Ntf3 (neurotrophin 3)
- Osr1 (odd-skipped related transcription factor 1)
- Palm (paralemmin)
- Patj (PATJ, crumbs cell polarity complex component)
- Pdgfra (platelet derived growth factor receptor, alpha polypeptide)
- Penk (preproenkephalin)
- Prrx2 (paired related homeobox 2)
- Rbp1 (retinol binding protein 1, cellular)
- Rgma (repulsive guidance molecule family member A)
- Runx1 (runt related transcription factor 1)
- Runx3 (runt related transcription factor 3)
- Rxra (retinoid X receptor alpha)
- Sema3a (sema domain, immunoglobulin domain (Ig), short basic domain, secreted, (semaphorin) 3A)
- Serpinh1 (serine (or cysteine) peptidase inhibitor, clade H, member 1)
- Sfi1 (Sfi1 homolog, spindle assembly associated (yeast))
- Slitrk6 (SLIT and NTRK-like family, member 6)
- Smoc2 (SPARC related modular calcium binding 2)
- Spry1 (sprouty RTK signaling antagonist 1)
- Sulf1 (sulfatase 1)
- Sulf2 (sulfatase 2)
- Tbx18 (T-box18)
- Tbx2 (T-box 2)
- Tbx22 (T-box 22)
- Tcf7 (transcription factor 7, T cell specific)
- Tfap2a (transcription factor AP-2, alpha)
- Tnfrsf19 (tumor necrosis factor receptor superfamily, member 19)
- Twist1 (twist basic helix-loop-helix transcription factor 1)
- Wnt11 (WNT family member 11)
